Organism: Homo sapiens
Source: miEAA, GO Annotations indirect mature

microRNAs (31):
hsa-miR-122-5p, hsa-miR-3924, hsa-miR-567, hsa-miR-223-5p, hsa-miR-92a-3p, hsa-miR-493-5p, hsa-miR-9-5p, hsa-miR-4517, hsa-miR-5688, hsa-miR-1257, hsa-miR-4501, hsa-miR-5583-3p, hsa-miR-5579-5p, hsa-miR-5011-5p, hsa-miR-1277-5p, hsa-miR-3529-3p, hsa-miR-32-5p, hsa-miR-297, hsa-miR-190a-3p, hsa-miR-135a-5p, hsa-miR-7-2-3p, hsa-miR-320a-3p, hsa-miR-335-5p, hsa-miR-3065-5p, hsa-miR-495-3p,
hsa-miR-148b-3p, hsa-miR-92b-3p, hsa-miR-7-1-3p, hsa-miR-511-3p, hsa-miR-6867-5p, hsa-miR-5580-3p

microRNA set: serotonin metabolic process (GO:0042428)
